# protein localization to plasma membrane

Organism: Caenorhabditis elegans
Source: Gene Ontology annotations
Aspect: biological process
Evidence codes: IBA biological aspect of ancestor; IMP mutant phenotype

A process in which a protein is transported to, or maintained in, a specific location in the plasma membrane.

Genes annotated directly (2):
- dyf-1 (Tetratricopeptide repeat protein 30 homolog): involved in, IMP PMID:16049494
- tsp-12 (Tetraspanin-12): involved in, IMP (has input sup-17) PMID:28068334

Genes annotated directly: involved in, IBA (10):
- ccd-5 (C2 domain-containing protein)
- D1069.3 (COP9 signalosome complex subunit 3;Hyccin)
- dhhc-3 (Palmitoyltransferase)
- efr-3 (Protein EFR3 homolog)
- magu-2 (MAGUK p55 subfamily member 5)
- nrfl-1 (Na(+)/H(+) exchange regulatory cofactor-like protein nrfl-1)
- pkc-3 (Protein kinase C-like 3)
- rme-1 (Dynamin-type G domain-containing protein)
- tsp-20 (Tetraspanin)
- ttc-7 (TPR_REGION domain-containing protein;Tetratricopeptide repeat protein 7 N-terminal domain-containing protein)

Further genes annotated to more specific terms (7):
- T03F1.12 (Protein SYS1 homolog)
- Y54E10BR.2 (ADP-ribosylation factor-related protein 1)
- R12B2.2 (Golgin-45)
- vps-35 (Vacuolar protein sorting-associated protein 35)
- nsf-1 (Vesicle-fusing ATPase)
- phaf-1 (PHAF1 protein T01G9.2)
- Y47G6A.18 (Golgi phosphoprotein 3 homolog sauron)

Identifier: GO:0072659
Parent terms: is a protein localization to membrane; is a protein localization to cell periphery
Child terms with annotated genes: Golgi to plasma membrane protein transport (6); endosome to plasma membrane protein transport (1)
